# Autosomal recessive spastic paraplegia type 66

Organism: Homo sapiens
Source: Orphanet rare diseases and associated genes

A rare, complex hereditary spastic paraplegia disorder characterized by infantile onset of progressive lower limb spasticity, severe gait disturbances leading to a non-ambulatory state, absent deep tendon reflexes and amyotrophy. Additional signs include severe sensorimotor neuropathy, pes equinovarus and mild intellectual disability. Cerebellar and corpus callosum hypoplasia, as well as colpocephaly, are observed on neuroimaging.

Associated genes (1):
- ARSI (arylsulfatase family member I): disease-causing germline mutation(s), PMID:24482476

Identifier: ORPHA:401815
Parent terms: is a Autosomal recessive complex spastic paraplegia
